Organism: Homo sapiens
Source: miEAA, miRPathDB GO Molecular function mature

microRNAs (1):
- hsa-miR-324-3p

microRNA set: TAP1 binding
